Set: Tobacco Use Disorder
Species: Homo sapiens
Database: Enrichr library PhenGenI Association 2021
Set type: genes mapped to variants associated with a trait
Resource: https://www.ncbi.nlm.nih.gov/gap/phegeni

Genes (66):
- ZWINT (ZW10 interacting kinetochore protein)
- TMED7 (transmembrane p24 trafficking protein 7)
- KRT18P63 (keratin 18 pseudogene 63)
- RCAN1 (regulator of calcineurin 1)
- LOC102724740
- RPL21P46 (ribosomal protein L21 pseudogene 46)
- KCNMA1 (potassium calcium-activated channel subfamily M alpha 1)
- TMEM135 (transmembrane protein 135)
- MIR548Y (microRNA 548y)
- SOX5 (SRY-box transcription factor 5)
- IREB2 (iron responsive element binding protein 2)
- POLI (DNA polymerase iota)
- NMTRL-TAA2-1 (nuclear-encoded mitochondrial tRNA-Leu (TAA) 2-1)
- ZHX2 (zinc fingers and homeoboxes 2)
- CHRNB3 (cholinergic receptor nicotinic beta 3 subunit)
- HYKK (hydroxylysine kinase)
- MIR6869 (microRNA 6869)
- HSP90AA1 (heat shock protein 90 alpha family class A member 1)
- C18orf54 (chromosome 18 open reading frame 54)
- DYNAP (dynactin associated protein)
- RPS15AP3 (ribosomal protein S15a pseudogene 3)
- PTPRM (protein tyrosine phosphatase receptor type M)
- CTNNA3 (catenin alpha 3)
- SLC25A5P5 (solute carrier family 25 member 5 pseudogene 5)
- RPSAP23 (ribosomal protein SA pseudogene 23)
- MAF (MAF bZIP transcription factor)
- HSP90AA4P (heat shock protein 90 alpha family class A member 4, pseudogene)
- TFPI (tissue factor pathway inhibitor)
- SP140L (SP140 like nuclear body protein)
- SNX2P2 (sorting nexin 2 pseudogene 2)
- CAMSAP1 (calmodulin regulated spectrin associated protein 1)
- CLIC6 (CLIC family member 6)
- DNM1P37 (dynamin 1 pseudogene 37)
- KATNBL1P4 (katanin regulatory subunit B1 like 1 pseudogene 4)
- LINC02393 (long independently transcribed non-coding RNA 2393)
- RPL18P11 (ribosomal protein L18 pseudogene 11)
- SNRPGP2 (small nuclear ribonucleoprotein polypeptide G pseudogene 2)
- IRAK1BP1 (interleukin 1 receptor associated kinase 1 binding protein 1)
- CILK1 (ciliogenesis associated kinase 1)
- HSPE1P20 (heat shock protein family E (Hsp10) member 1 pseudogene 20)
- RWDD1P1 (RWD domain containing 1 pseudogene 1)
- GLIS1 (GLIS family zinc finger 1)
- ARIH2 (ariadne RBR E3 ubiquitin protein ligase 2)
- CDO1 (cysteine dioxygenase type 1)
- CRADD (CARD and death domain containing adaptor protein)
- SMIM19 (small integral membrane protein 19)
- NEIL2 (nei like DNA glycosylase 2)
- CHRNA4 (cholinergic receptor nicotinic alpha 4 subunit)
- SYT9 (synaptotagmin 9)
- FLJ45079
- MEI4 (meiotic double-stranded break formation protein 4)
- ACTR3B (actin related protein 3B)
- HMGB1P47 (high mobility group box 1 pseudogene 47)
- DMRTB1 (DMRT like family B with proline rich C-terminal 1)
- FOXO6 (forkhead box O6)
- NSFL1C (NSFL1 cofactor)
- HSPA8P12 (heat shock protein family A (Hsp70) member 8 pseudogene 12)
- RPS14P7 (ribosomal protein S14 pseudogene 7)
- RAB27B (RAB27B, member RAS oncogene family)
- PLXNC1 (plexin C1)
- DPP6 (dipeptidyl peptidase like 6)
- DYNLRB2 (dynein light chain roadblock-type 2)
- MIR3688-2 (microRNA 3688-2)
- TNRC6C (trinucleotide repeat containing adaptor 6C)
- CHRNA3 (cholinergic receptor nicotinic alpha 3 subunit)
- MIR3924 (microRNA 3924)
